response to lipid (GO:0033993)
Caenorhabditis elegans, WormEnrichr library GO Biological Process AutoRIF

Set type: genes linked to the term through PubMed papers that mention both

Genes (37):
- acs-6 (fatty Acid CoA Synthetase family)
- age-1 (Phosphatidylinositol 3-kinase age-1)
- akt-1 (Serine/threonine-protein kinase akt-1)
- ash-2 (B30.2/SPRY domain-containing protein;Set1/Ash2 histone methyltransferase complex subunit ash-2)
- cdf-2 (Cation efflux protein cytoplasmic domain-containing protein)
- ctl-3 (Catalase)
- daf-16 (Forkhead box protein O)
- daf-2 (Insulin-like receptor subunit beta;Protein kinase domain-containing protein;receptor protein-tyrosine kinase)
- daf-28 (uncharacterized protein)
- eat-2 (Neuronal acetylcholine receptor subunit eat-2)
- fasn-1 (Fatty acid synthase)
- fat-5 (Delta(9)-fatty-acid desaturase fat-5)
- glod-4 (Glyoxalase 1)
- gst-4 (Glutathione S-transferase 4)
- hlh-30 (Helix-loop-helix protein 30)
- hrde-1 (Argonaute protein hrde-1)
- hsp-16.1 (Heat shock protein Hsp-16.1/Hsp-16.11)
- hsp-16.2 (Heat shock protein hsp-16.2;SHSP domain-containing protein)
- hsp-90 (Heat shock protein 90)
- ins-1 (Insulin-like peptide INSL5)
- manf-1 (Mesencephalic astrocyte-derived neurotrophic factor homolog)
- mdt-15 (Mediator of RNA polymerase II transcription subunit 15)
- mev-1 (Succinate dehydrogenase cytochrome b560 subunit, mitochondrial)
- mtl-1 (Metallothionein-1)
- nhr-1 (Nuclear hormone receptor family member nhr-1;Nuclear receptor domain-containing protein)
- nhr-49 (NR LBD domain-containing protein;Nuclear hormone receptor family member nhr-49)
- oxi-1 (Ubiquitin-protein ligase E3B)
- pod-2 (acetyl-CoA carboxylase;biotin carboxylase)
- rol-6 (Cuticle collagen rol-6)
- rpl-11.1 (Large ribosomal subunit protein uL5A)
- sbp-1 (Processed sterol regulatory element binding protein sbp-1)
- sgk-1 (Serine/threonine-protein kinase sgk-1)
- skn-1 (BZIP domain-containing protein;Protein skinhead-1)
- sod-3 (Superoxide dismutase)
- ssu-1 (Sulfotransferase ssu-1)
- unc-68 (Ryanodine receptor)
- wah-1 (Pyr_redox_2 domain-containing protein)
